pulmonary artery
Homo sapiens, TISSUES (Jensen lab), knowledge channel; confidence from 1 to 5

An artery that conveys venous blood from the heart to the lungs.

Identifier: BTO:0000778
Parent terms: is a artery
Aspect: BrendaTissueOBO

Genes annotated directly: confidence 4, UniProtKB-RC (8):
ANP32E, ENSA, KCNMA1, NOX4, SMAD7, TBC1D8B, TCEANC, TSC22D3
